Transcription factor: CIC (capicua transcriptional repressor)
Species: Homo sapiens
Database: ChEA3 tissue library, adipose
Content: genes co-expressed with the factor in samples of this tissue

Co-expressed genes (300):
PIEZO1, CC2D1A, RFX1, PNPLA6, CHERP, TSC2, CASKIN2, GAK, INTS1, CLCN7, FBRS, ZDHHC8, MED25, LRCH4, BAHCC1, SCRIB, NDOR1, ZNF865, ZER1, PRR12, SCAF1, PLEKHM2, INPPL1, PIP5K1C, MIB2,
PHRF1, RTEL1-TNFRSF6B, LMF2, SETD1A, DNM2, ZC3H3, PTPN23, SNAPC4, MAPK8IP3, HDAC10, MTA1, CNOT12, SF3A2, RHOT2, ARHGEF10L, NCOR2, FLYWCH1, FZR1, UPF1, CPSF1, TNRC18, TMEM259, MLLT1, WIZ, INPP5E,
REXO1, EPN1, CABIN1, C1orf159, ATP13A1, TELO2, MINK1, IDUA, ZNF219, ULK1, ACTN4, INF2, RAI1, DOT1L, LTBP3, MGRN1, TCF3, ERF, PLXND1, LZTS2, BICRA, DMWD, RAVER1, DCAF15, PPARD,
FBRSL1, ATP13A2, ZNF598, CROCC, PITPNM2, ABCA2, CACTIN, ATXN2L, ARHGDIA, ARHGEF17, PRRC2A, CSNK1G2, MAP3K10, PCNX3, COL18A1, SSBP4, PKD1, SCNN1D, CRTC1, KHSRP, HSPG2, TNK2, PIGQ, TAOK2, CEP170B,
FHIP2B, NCKAP5L, ZBTB7A, RAB11B, TYK2, EME2, DGCR2, LAMB2, SLC75A1, ARHGEF1, DYRK1B, RAB11FIP3, SHANK3, TSC22D4, LAMA5, EXD3, CTBP1, GNA11, STRN4, PLXNB2, CAPN10, BRD1, LRSAM1, JUND, PPP6R1,
E4F1, KIFC3, ATN1, TUBGCP6, OSBPL5, PTBP1, ARHGAP33, AXIN1, SLC38A10, SGSH, CHTF18, MAFK, RARA, ZMIZ2, RABL6, PACS2, SLC12A4, SCAMP4, ZNF512B, UBALD1, ZNF213, DGKQ, NPDC1, PELP1, NELFA,
PLXNA3, LZTR1, KMT2B, GNB2, BTBD2, RANBP3, SIN3B, RP11-958N24.1, CDC42EP1, ACAP3, CAPN15, PKD1P6, BCAR1, ABHD17A, PIDD1, MICALL2, TMEM184B, INTS11, DMPK, MAP3K11, ARSA, GIGYF1, MRTFA, ABCA7, ALDH16A1,
RUSC1, SAMD4B, MED15, HCFC1, CEP131, ARRDC1, HGS, NISCH, LRP5, LRFN4, ATG4B, FURIN, LRP10, SMPD4, UCKL1, BAG6, KDM4B, GIT1, BCL9L, HIC1, GATAD2A, GMEB2, KLHL17, MEN1, OTUB1,
PKD1P1, CRIP2, ZFPM1, PNKP, PTOV1, ZNF579, BRF1, PPP2R3B, ZNF467, KIFC2, MAP1S, ZNF628, ARHGEF18, RGL3, LEMD2, CORO7, PPP1R12C, CORO1B, ZNF282, NECTIN2, RABEP2, EHD2, EIF4G1, GRK2, AGAP3,
ANO8, RELA, RP11-5A19.5, PLCB3, CNOT3, AP2A2, PFKL, TBKBP1, SEPTIN5, TRMT2A, FLII, ANKS3, AP3D1, MED24, NELFB, IFT140, DVL1, MED16, MBD6, POLRMT, TBX2, RHPN1, EP400, ZC3H7B, SGTA,
SHKBP1, AP5Z1, TAB1, RHBDF1, SYDE1, MAN2B2, TMEM175, STARD3, POLR2A, CTDP1, SORBS3, ABL1, SIPA1, KRABD3, AKAP8L, ARHGAP23, ZDHHC1, ZC3H18, GSDMD, SKI, SIX5, TRABD, MZF1, CCDC154, CUEDC1,
SGSM3, XRCC3, CTB-50L17.10, WDR90, CAMTA2, SUPT6H, MARK4, SNRNP70, NPEPL1, MEGF8, SEC16A, UNC93B1, ARHGAP39, ZBTB17, U2AF2, HDAC7, TOLLIP, CSNK1D, NLGN2, TCF25, ZBTB47, RNF208, EPHB4, RBM42, CDC42BPB
